# platelet-type bleeding disorder 19

Organism: Homo sapiens
Source: GenCC gene-disease validity submissions

Genes (2):
- GNE (glucosamine (UDP-N-acetyl)-2-epimerase/N-acetylmannosamine kinase): supportive (autosomal recessive, Orphanet) PMID:30171045
- PRKACG (protein kinase cAMP-activated catalytic subunit gamma): limited (autosomal recessive, Labcorp Genetics (formerly Invitae)) PMID:25061177 PMID:30550360; supportive (autosomal recessive, Orphanet) PMID:25061177; limited (autosomal recessive, PanelApp Australia) PMID:25061177 PMID:30819905

Shown not to apply (1):
- PRKACG : disputed evidence (autosomal recessive, ClinGen) PMID:25061177

Identifier: MONDO:0014518
